Disease: congenital myasthenic syndrome 4A
Species: Homo sapiens
Database: GenCC gene-disease validity submissions
Identifier: MONDO:0011600

Genes (1):
- CHRNE (cholinergic receptor nicotinic epsilon subunit): strong (autosomal dominant, Genomics England PanelApp); strong (autosomal recessive, Genomics England PanelApp); strong (autosomal dominant, Labcorp Genetics (formerly Invitae)) PMID:7531341 PMID:12141316; definitive (autosomal dominant, Natera)
